LXF-289
Homo sapiens, Harmonizome dataset COSMIC Cell Line Gene CNV Profiles

Set type: cell line
Association: gene-cell line associations by copy number variation of gene across cell lines
Measurement: copy number variation by microarray

High copy number (1):
KIT

Low copy number (6):
PTPN21 OR2T29 KRT16P1 OR2T34 OR2T11 OR2T10
